# GGGUGUA

Organism: Homo sapiens
Source: miEAA, miRBase Seed family mature

microRNAs (1):
- hsa-miR-6772-5p
